# TFAM human tf ARCHS4 coexpression

Organism: Homo sapiens
Source: Enrichr library ARCHS4 TFs Coexp
Set type: genes whose expression correlates most with the named gene across public RNA-seq samples
Resource: http://amp.pharm.mssm.edu/archs4

Genes (299):
EOLA1, CBX3, LTV1, SRPK1, RPS7, PDHB, TRA2B, BRIX1, NOLC1, EIF3M, MTHFD2, PPIL1, MRPL13, FANCI, TMEM97, RRP1B, MSH6, RP11-483K5.2, DEPDC1B, CCT8, BUB1, TCP1, CNIH4, KIF11, EIF3E,
ERCC6L, BCCIP, TXNDC17, IFT46, RAN, BZW1, LSM3, FBXO5, TTK, AC090498.1, USP44, UBE2T, PHC1P1, CENPN, POLR3G, RABGGTA, EEF1E1, PRDX1, MCM4, RP11-592N21.1, GTPBP4, PRPF40A, RFC3, MCM3, EBNA1BP2,
RP11-864N7.2, NOC3L, RP11-467I20.3, SMARCC1, RPL5P28, CEBPZ, TXLNG, CDC6, IL18RAP, HNRNPU, TMCC1, CTPS1, ZWINT, CSE1L, SUMO1, DDX18, OIP5, PRKX, NACA, CTB-159G17.4, PRKRIP1, SSBP1, PSMG1, MRPS9, PPAT,
ARHGAP42P4, EMG1, CRIPTO, CLSPN, HEATR1, MRTO4, SERBP1, MAD2L1, MCM6, RCC2, HNRNPA1, SLC16A1, SUMO2, DYRK1B, LSM5, PIR, GTF2IP1, TSTD2, SUPT16H, CKS1B, KIF23, ABCE1, C1QBP, WDR12, RPL27AP5,
HNRNPA2B1, TARS1, SAE1, GINS1, MATK, BTF3, RPS12P5, CIP2A, KCNAB3, GMNN, SINHCAF, PRSS40A, MSH2, SNRPA1, DKC1, HSPD1, CDK1, TPX2, HERC2P4, NAP1L1, SMC4, XRCC5, TWNK, DTL, SNRPF,
PAK1IP1, NME1, RPS4XP6, NASP, RFC4, HMGXB4, LRR1, NAA50, SRSF3, SAXO6, GART, PAICS, SRSF1, HNRNPAB, IPO5, RPL22L1, EXO1, RAD51AP1, INTS15, STK26, PCNA, ZNF677, GLO1, KCNN1, HELLS,
STKLD1, GPATCH4, UBA2, SRSF10, NCAPG2, KIF4A, SSB, CCNB1, TRMT10C, ZNF561, CDC123, KPNB1, HSP90AB1, BUB1B, MCM10, XRCC6, TIPIN, RUMY4, RPL35, HNRNPF, ETF1, NPM1, DSCC1, ZWILCH, MELK,
PDCD5, RPS4XP22, HMGB1, PEX3, GLRX3, POLR3K, CCT5, USP1, CCT6A, XRN2, RPS21, NUDT21, POLA1, PSMA2, TERF1, RANBP1, CCT4, CCT2, TOMM5, SNRPD3, UNG, SNRPE, VRK1, ANGEL2, NOP58,
TEX2, EIF1AX, HMMR, DEK, CDCA2, SKA3, L1TD1, TSR1, DHFR, CENPU, HSPE1, CDCA5, TEX11, PRDX3, PHC1, POMP, PSMD14, H2AZ1, PUS7, RP11-58E21.1, GGCT, MND1, LARS1, NUP205, FEN1,
HAUS6, UQCRH, IARS1, PARPBP, DDX21, AUH, CCT3, ATIC, MRPL3, NUP155, CDC25A, PSMA3, FOXM1, CACYBP, PSMA4, MCM7, RCC1, HNRNPM, HAT1, TIMCC, WDR43, HSPA9, SRSF7, HNRNPC, ORC1,
RRM2, CCDC112, RPF2, WDHD1, TIMM8A, PTGES3, PSMA5, DCAF13, KIF20B, CCNA2, PARP1, PPIA, RSL1D1, DDIAS, NAE1, PFDN4, NIP7, MRPL47, PLAC8, PARP1P1, TMPO, ILF2, DEPDC1, ESCO2, RRM1,
CHAF1A, TFAMP1, ZNF90, MIS18A, EIF2D, G3BP1, RP11-214O14.1, METAP2, MRPL39, SYNCRIP, LDHB, CTC-539A10.7, RPL14, NIFK, URB2, SNRPG, PUM3, NCAPG, RPL39L, CCDC81, PA2G4, ARHGAP11A, UBE2N, RPL3P5
